# RERFGC1B STOMACH

Organism: Homo sapiens
Source: Enrichr library Cancer Cell Line Encyclopedia
Set type: genes highly expressed in a cancer cell line relative to other lines
Resource: https://portals.broadinstitute.org/ccle/home

Genes (156):
AACSP1, ACADL, ACE2, ACSBG1, ADAMTS18, ADO, ALPG, ANO3, APOC3, APOD, ARHGAP28, ATE1, ATP13A4, BBOX1, BNIPL, C12orf56, C1orf105, C6, CAND2, CAPN7, CAPNS2, CASQ2, CCDC174, CCDC3, CD160,
CDR1, CERS3, CHD6, CHRDL2, CHST13, CIDEC, CMYA5, COL26A1, COMP, CXCL14, CYP1A1, CYP1A2, CYP26A1, CYYR1, DMRT3, DPPA5, DYNLRB2, EMILIN3, ENKUR, F5, FAM13C, FAM204A, FAM66C, FBN3, FGFR2,
FOXO4, FXYD1, GABRA2, GAST, GJB6, GP6, GPAM, GPC5, GUCA2A, GUCY1A1, HDAC11, HEATR4, HSD3B1, IFT52, IFT70B, IGDCC3, IGFL2, IL36RN, IQCN, ITLN1, ITPKC, JAGN1, JMJD1C, KANK4, KCNJ8,
KRT1, KRTAP3-1, L3MBTL1, LGALS14, LGALS2, LGI1, LOC100506236, LOC100506418, LOC100506527, LOC100506599, LOC100506725, LOC100507106, LOC100652994, LOC339975, LOC400643, LOC440944, LOC643650, LOC653160, LOC84989, LRFN5, LSM3, MAP6, MORN3, MUC15, MYL7,
NAALAD2, NKAIN4, NOX4, NRBF2, NRK, NRXN2, ODAM, P2RY1, PDGFD, PHEX, PLCG1, PLD3, PNLIPRP2, POFUT1, PROK1, PRR9, PRRT3, PRSS35, PTH1R, PTPRZ1, RAB5A, RALGAPB, RBSN, RFXANK, SEMA3D,
SETD5, SGK2, SLC25A48, SLC27A6, SLC46A1, SLC6A4, SLC7A4, SLCO1B1, SLCO2B1, SMTNL2, SPINK1, SULT1E1, TAC3, TATDN2, TGM5, THUMPD3, TIAL1, TMEM40, TMEM52B, TNNT2, TNNT3, TREH, VIT, VWA1, WNT6,
ZDHHC6, ZER1, ZNF233, ZNF641, ZNF662, ZNF750
